Organism: Homo sapiens
Source: Harmonizome dataset CTD Gene-Chemical Interactions
Set type: chemical
Association: gene-chemical associations by manual literature curation
Measurement: association by literature curation

Genes (12):
CTSD, CYP7A1, GCLC, GHRL, HMOX1, MMP12, MMP14, MMP9, MPO, SOD2, SST, VNN1

Gene list: Cysteamine
Link: http://ctdbase.org/detail.go?type=chem&acc=D003543
